Hydatidiform Mole
Homo sapiens, Harmonizome dataset DisGeNET Gene-Disease Associations

Link: https://www.disgenet.org/browser/0/1/0/C0549315
Set type: disease
Association: gene-disease associations curated from genetic association studies
Measurement: genetic association by data aggregation from genome-wide association and other genetic association studies

Genes (118):
CNMD, ERVW-1, IGFBP1, NANOG, SMUG1, SRGAP2, HOXC8, CGB8, MCL1, TIMP3, POU5F1, IGH, NLRP7, PSCA, ERBB2, CHGB, ZACN, CDKN2A, PHLDA2, GKN1, PAEP, TH, CSF2, PSG5, SOX2,
NLRP2, MSH2, HPSE2, CSF1R, CDKN1C, MMP2, CORO1A, TERT, ITGB1, STAT3, PAK1, NR0B1, PLAGL1, MAP3K1, SPP1, ERV3-1, MEFV, VCAN, LGALS1, CGB1, SRGAP3, TK1, TP63, EDN1, TNFSF14,
CIB2, CHM, MEI1, CGB2, HOXC12, EGF, PADI6, BCL2, CSF1, TEP1, IGF1, CASP10, ZBTB7A, HOXC9, HOXC5, ERBB3, TP53, CGB3, FTL, AFP, HOXC13, TP53BP2, ADA, CDKN1A, NME1,
EGFR, HTRA1, PSG6, KRT31, HOXC6, IMP3, PPARG, IGF2, VEGFA, BDNF, CD274, MLH1, PSMB9, INHA, LEP, AKIRIN2, HLA-DRB1, CGB5, KHDC3L, RRM2, HSPA5, ZBTB16, AKT1, RPE65, ABO,
HOXC4, HLA-A, PDCD4, ASCL2, APOB, CDH11, CDKN1B, MRC1, TWIST1, PTEN, PPP1R13B, GH1, PSG8, PPP1R13L, UVRAG, HIC1, HLA-DOA, CKAP4
